# IMP biosynthetic process

Organism: Macaca mulatta
Source: Gene Ontology annotations
Aspect: biological process
Evidence codes: IBA biological aspect of ancestor; IEA electronic annotation

The chemical reactions and pathways resulting in the formation of IMP, inosine monophosphate.

Genes annotated directly (3):
- AMPD1 (adenosine monophosphate deaminase 1): involved in, IBA
- AMPD2 (adenosine monophosphate deaminase 2): involved in, IEA; IBA
- AMPD3 (adenosine monophosphate deaminase 3): involved in, IBA

Further genes annotated to more specific terms (9):
- A0A5F7ZRZ3
- ADSL (adenylosuccinate lyase)
- ATIC (5-aminoimidazole-4-carboxamide ribonucleotide formyltransferase/IMP cyclohydrolase)
- GART (phosphoribosylglycinamide formyltransferase, phosphoribosylglycinamide synthetase, phosphoribosylaminoimidazole synthetase)
- HPRT1 (hypoxanthine phosphoribosyltransferase 1)
- PAICS (phosphoribosylaminoimidazole carboxylase and phosphoribosylaminoimidazolesuccinocarboxamide synthase)
- PFAS (phosphoribosylformylglycinamidine synthase)
- PPAT (phosphoribosyl pyrophosphate amidotransferase)
- PRTFDC1 (phosphoribosyl transferase domain containing 1)

Identifier: GO:0006188
Synonyms: IMP anabolism; IMP biosynthesis; IMP formation; IMP synthesis
Parent terms: is a purine ribonucleotide biosynthetic process; is a purine ribonucleoside monophosphate biosynthetic process; is a IMP metabolic process
Child terms with annotated genes: 'de novo' IMP biosynthetic process (7); IMP salvage (5)
